Organism: Mus musculus
Source: RegNetwork

Targets (76):
- Ppfibp2 (PTPRF interacting protein, binding protein 2 (liprin beta 2))
- Chpf2 (chondroitin polymerizing factor 2)
- Mapk6 (mitogen-activated protein kinase 6)
- Nudc (nudC nuclear distribution protein)
- Ppp4r3b (protein phosphatase 4 regulatory subunit 3B)
- Atf3 (activating transcription factor 3)
- Gabbr2 (gamma-aminobutyric acid type B receptor subunit 2)
- Sptlc1 (serine palmitoyltransferase, long chain base subunit 1)
- Rbfox1 (RNA binding protein, fox-1 homolog (C. elegans) 1)
- Dlc1 (deleted in liver cancer 1)
- Npnt (nephronectin)
- Lrrtm3 (leucine rich repeat transmembrane neuronal 3)
- Gpr101 (G protein-coupled receptor 101)
- Slc10a6 (solute carrier family 10 (sodium/bile acid cotransporter family), member 6)
- Clec12b (C-type lectin domain family 12, member B)
- Kpna6 (karyopherin subunit alpha 6)
- Rgs9bp (regulator of G-protein signalling 9 binding protein)
- Pbrm1 (polybromo 1)
- Gpx1 (glutathione peroxidase 1)
- Adra2b (adrenergic receptor, alpha 2b)
- Cd163 (CD163 antigen)
- E4f1 (E4F transcription factor 1)
- Kpnb1 (karyopherin subunit beta 1)
- Cfap45 (cilia and flagella associated protein 45)
- E2f1 (E2F transcription factor 1)
- Borcs6 (BLOC-1 related complex subunit 6)
- Ryr2 (ryanodine receptor 2, cardiac)
- Col11a2 (collagen, type XI, alpha 2)
- Slirp (SRA stem-loop interacting RNA binding protein)
- Ms4a6d (membrane-spanning 4-domains, subfamily A, member 6D)
- Clint1 (clathrin interactor 1)
- Zfp236 (zinc finger protein 236)
- Grk5 (G protein-coupled receptor kinase 5)
- Sema4d (sema domain, immunoglobulin domain (Ig), transmembrane domain (TM) and short cytoplasmic domain, (semaphorin) 4D)
- Tnfrsf25 (tumor necrosis factor receptor superfamily, member 25)
- Ptprf (protein tyrosine phosphatase receptor type F)
- Shc4 (SHC (Src homology 2 domain containing) family, member 4)
- Cnot2 (CCR4-NOT transcription complex, subunit 2)
- Herc4 (hect domain and RLD 4)
- Slc25a51 (solute carrier family 25, member 51)
- Mepce (methylphosphate capping enzyme)
- Slc8a1 (solute carrier family 8 (sodium/calcium exchanger), member 1)
- Fem1c (fem 1 homolog c)
- Atg9b (autophagy related 9B)
- Pex5 (peroxisomal biogenesis factor 5)
- Serpinh1 (serine (or cysteine) peptidase inhibitor, clade H, member 1)
- Ddx39b (DEAD box helicase 39b)
- Rcl1 (RNA terminal phosphate cyclase-like 1)
- Wnk4 (WNK lysine deficient protein kinase 4)
- Nos1 (nitric oxide synthase 1, neuronal)
- Erbin (Erbb2 interacting protein)
- Mapk10 (mitogen-activated protein kinase 10)
- Arid5b (AT-rich interaction domain 5B)
- Snhg11 (small nucleolar RNA host gene 11)
- Irf2bpl (interferon regulatory factor 2 binding protein-like)
- D930028M14Rik (RIKEN cDNA D930028M14 gene)
- Rmnd5a (required for meiotic nuclear division 5 homolog A)
- Mobp (myelin-associated oligodendrocytic basic protein)
- Dpf1 (double PHD fingers 1)
- Nab2 (Ngfi-A binding protein 2)
- Rassf1 (Ras association (RalGDS/AF-6) domain family member 1)
- Ppp6r3 (protein phosphatase 6, regulatory subunit 3)
- Ilrun (inflammation and lipid regulator with UBA-like and NBR1-like domains)
- Clmp (CXADR-like membrane protein)
- Bcl7b (B cell CLL/lymphoma 7B)
- Mitf (melanogenesis associated transcription factor)
- Ebf4 (early B cell factor 4)
- Fut1 (fucosyltransferase 1)
- Gapvd1 (GTPase activating protein and VPS9 domains 1)
- Il9r (interleukin 9 receptor)
- Prox1 (prospero homeobox 1)
- Gan (giant axonal neuropathy)
- B930095G15Rik (RIKEN cDNA B930095G15 gene)
- Mxi1 (MAX interactor 1, dimerization protein)
- Bcl2l14 (BCL2 like 14)
- Rph3a (rabphilin 3A)

Regulator: mmu-miR-715
